Organism: Homo sapiens
Source: Harmonizome dataset PFOCR Pathway Figure Associations 2023
Set type: pathway

Genes (15):
TRIM28, KLF6, PTEN, RAB4A, SAP30, NCOR1, MYBL2, PHB1, EBP, AURKA, TLE2, SMARCC2, EDN3, SF3B3, CITED2

Set: PMC2277413__F4
Gene Network A (Pathway Figure Optical Character Recognition, )
Study: PMC2277413
Link: https://pfocr.wikipathways.org/figures/PMC2277413__F4.html
